CALCITRIOL
Homo sapiens, Probes & Drugs

Targets (28):
- ABCB11 (ATP binding cassette subfamily B member 11): cellular pActivity 4.4
- ADORA3 (adenosine A3 receptor): biochemical pActivity 5.48
- ADRA1A (adrenoceptor alpha 1A): biochemical pActivity 4.8; cellular pActivity 4.64
- AGTR1 (angiotensin II receptor type 1): biochemical pActivity 4.68
- CHRM3 (cholinergic receptor muscarinic 3): biochemical pActivity 4.73
- CNR1 (cannabinoid receptor 1): cellular pActivity 4.54
- CYP24A1 (cytochrome P450 family 24 subfamily A member 1): cellular pActivity 8.52
- FTL (ferritin light chain): biochemical pActivity 5.0
- GC (GC vitamin D binding protein): biochemical pActivity 7.62
- HTR2C (5-hydroxytryptamine receptor 2C): biochemical pActivity 4.9
- MAPK1 (mitogen-activated protein kinase 1): biochemical pActivity 4.6
- MAPT (microtubule associated protein tau): biochemical pActivity 4.65
- NR1I2 (nuclear receptor subfamily 1 group I member 2): biochemical pActivity 5.25
- OPRD1 (opioid receptor delta 1): biochemical pActivity 4.65
- OPRK1 (opioid receptor kappa 1): biochemical pActivity 4.81
- PDE3A (phosphodiesterase 3A): biochemical pActivity 4.89
- PGR (progesterone receptor): biochemical pActivity 4.96
- PTGS1 (prostaglandin-endoperoxide synthase 1): biochemical pActivity 6.4
- PTGS2 (prostaglandin-endoperoxide synthase 2): biochemical pActivity 5.51
- RORC (RAR related orphan receptor C): biochemical pActivity 4.9
- RXRA (retinoid X receptor alpha): cellular pActivity 8.8
- SLC29A1 (solute carrier family 29 member 1 (Augustine blood group)): biochemical pActivity 4.55
- SLC6A2 (solute carrier family 6 member 2): biochemical pActivity 4.92
- SLC6A3 (solute carrier family 6 member 3): biochemical pActivity 5.05
- SLC6A4 (solute carrier family 6 member 4): biochemical pActivity 4.89
- TGR: biochemical pActivity 4.4
- VDR (vitamin D receptor): agonist; biochemical pActivity 9.05; cellular pActivity 8.8; drug target
- VDRA: biochemical pActivity 5.92; cellular pActivity 8.26
